GOMF_5_3_DNA_EXONUCLEASE_ACTIVITY
Homo sapiens, MSigDB 2026.2.Hs, GO molecular function

5'-3' DNA exonuclease activity

Exact source: GO:0035312

Members (8):
- MGME1 (mitochondrial genome maintenance exonuclease 1)
- DCLRE1A (DNA cross-link repair 1A)
- DCLRE1B (DNA cross-link repair 1B)
- PLD3 (phospholipase D family member 3)
- PLD4 (phospholipase D family member 4)
- EXO1 (exonuclease 1)
- EXO5 (exonuclease 5)
- DCLRE1C (DNA cross-link repair 1C)
